# regulation of cell death

Organism: Homo sapiens
Source: Harmonizome dataset GO Biological Process Annotations 2015
Set type: biological process

Any process that modulates the rate or frequency of cell death. Cell death is the specific activation or halting of processes within a cell so that its vital functions markedly cease, rather than simply deteriorating gradually over time, which culminates in cell death. (Gene Ontology, GO_0010941)

Genes (1387):
GHRL, SYCP2, WNT3A, IFI27, ARHGEF3, UBA52, PTK2B, BNIP3, TFAP2B, SCIN, HMGB1, ATF4, BCAR1, TNFRSF6B, APBB1, SOX4, MAP3K10, TLE5, CDKN2D, BMP6, APOE, PRKCA, CAV1, PSMB7, TEK,
SYNGAP1, FGD1, ADAM8, FLT3, PSMA4, PDE3A, LRRK2, DDIAS, CRHR1, CYLD, PSMC2, THRA, NLRP3, RSL1D1, SMO, PTRH2, BARD1, PARP16, PHLDA1, ZNF346, DAXX, DRAXIN, BCL10, CDK5, FZD3,
BAG3, CASP10, OPA1, ALX3, CITED1, PSMD7, UNC5A, AKR1C3, INHBE, SLIT2, PSMD4, TNFRSF4, ARHGEF6, NSMAF, GDF2, IRS2, EIF2AK2, CHL1, DIP2A, MAP3K5, PLEKHF1, CASP12, ADAMTSL4, ARHGEF9, IL24,
PRKCD, SERPINB9, UBQLN1, CAMK2B, PLK1, SOX9, MYOCD, NPY5R, RHOB, CCL21, AR, FAM162A, SIRT1, ST20, CHP1, RET, BFAR, PRLR, FBXW7, EGLN2, RELA, BCL2, RAF1, SOX7, RNPS1,
STRADB, WNT16, PRNP, MDM4, MSX2, IP6K2, CCR7, NTRK3, ING4, TFAP2A, LAMTOR5, ARRB1, IL13, FCER1G, GCG, AKT1, CRYAB, C1QBP, PGAP2, POU3F4, KIT, BTBD10, PRKCH, FMN2, HCAR2,
MEF2C, NAIP, TEX11, CCN1, SCT, CDK5R1, MAP3K20, FYN, FIGNL1, TNFRSF10A, NAA38, ADAM17, DYNLL2, EGFR, BCL3, CNR1, HSP90B1, ELK1, MYDGF, IL19, MYCN, SOS2, CACNA1A, ING1, CCN5,
PIM2, HYOU1, PDK4, PSMD11, CIDEB, RIPK3, EPHB1, BCAP31, POU4F1, PSMB6, BCL2L10, MALT1, CTSB, TSC22D1, ATF5, PPID, GCM2, STAT1, ANXA4, CEACAM5, AARS1, TRADD, APIP, PDCD1, CHMP2A,
SIN3A, NPAS2, INHA, CTNNB1, TMBIM6, GRIK5, STAT5B, GPR37, BCL2L11, NLE1, PICALM, DCPS, TP73, DUSP1, ADORA1, PSME4, VNN1, AKAP13, GDF11, RPS6KB1, SAP18, GPER1, MAL, PDE1A, DLG5,
EDN1, ZNF746, GADD45G, WNT11, CYP1B1, UBD, CLU, SERPINB2, CCN4, CASP4, LTA, NCF2, CALR, FGG, ADNP, ZPR1, PROP1, RIPK2, BECN1, ASNS, IGF2R, FLCN, LEP, GDNF, GPRASP3,
APPL1, TNFRSF1A, ALX4, FABP1, CD38, ZNF16, GDF15, XIAP, CIB1, SHH, ZNF622, BCL11B, PIAS4, AGT, FAIM2, PSMA1, XRCC4, ANKRD1, IKBKG, RASSF6, RNF34, GAS1, PAK5, SGMS1, OLFM4,
HRK, ZNF205, GLI3, PELI3, DAP, INTS1, PIM1, RHBDD1, ADCY10, CAMK1D, ACTN2, KRIT1, AZU1, BCL2L12, AMIGO2, RPS3A, TNFSF10, NUP62, PROKR1, NLRC4, DEDD, BCL2L1, ADAR, FEM1B, NRAS,
PRKCI, PSMD6, FXN, SMAD6, SIRT2, CX3CL1, BIRC2, PSME1, PAK2, API5, FAS, SYCE3, BMP2, PARK7, PPP1CA, WRN, FAF1, CSRNP3, STK17A, IFIT2, CD274, PXT1, NDUFS3, TOPORS, TRIM24,
DFFA, ALB, REST, PSMB1, RAC1, CAMK2A, BAD, GREM1, TWIST2, CDK4, PSMA5, TP63, TIGAR, DDAH2, CTNNBL1, NIBAN2, RRM2B, RXFP2, HTATIP2, GADD45B, HSPE1, FLNA, STEAP3, SERBP1, FOXC2,
TYRO3, CCAR2, USP47, STAR, CCL5, PDIA3, SOD2, PSMC4, RPS27L, ANGPT1, PSMA2, GSN, BCLAF1, TTPA, TBX5, P2RX1, PRAMEF15, DHCR24, KLF4, PDCD10, KRAS, PCGF2, GLS2, AHI1, UBE2V2,
BLM, CRLF1, ARHGEF2, PPP3R1, UBC, MMP9, DUSP6, FGD4, MIF, NEUROD1, BMP4, NACC2, ID1, IFNG, SON, SUPV3L1, CD248, VAV2, FAP, NOD2, PNMA2, GDF9, TNFAIP3, GRK5, CORO1A,
ATP7A, PSMD2, TNFAIP8, SMPD1, NTSR1, NUAK2, E2F1, NR4A2, PSME2, NTF4, PSMA3, CSF2, RB1CC1, NET1, NME4, GZMB, BID, TNFRSF8, EGR1, CD34, DNAJA1, DNAJB6, CD3G, NSMF, RAPGEF2,
ACER2, SNCB, CHMP4B, SLC25A24, PRKD1, BUB1, DDX19A, AREL1, MNT, PRKAA1, IL7, TRAF1, SGK1, DAPK2, PAX7, TAF9, NAT8, ITGB3BP, GATA1, SEMA4D, ANKRD13C, PCNT, CRIPTO, THOC6, CXCL12,
FGB, SENP1, ZBTB16, PHLDA3, PLA2G6, LIMS2, BTG2, NPM1, GPR37L1, LEF1, TRIAP1, PSMD1, ARRB2, CTNNA1, TNIP2, GAS6, CASP2, GCLC, EYA1, DHRS2, PRKAA2, RBM25, COL4A3, BAG1, ITM2C,
MICAL1, BARHL1, NKX2-5, ADNP2, CXCR2, DBH, IL2RB, HPN, DLC1, PTGS2, RPS6, PAX2, DUS2, PPT1, JUN, PSMC3, HIGD2A, UMODL1, FADD, IFIT3, DDB1, NAA35, MEN1, ARHGAP10, PM20D1,
CTSH, BCL2A1, TMBIM4, HAND2, CD40, ARNT2, GRM4, MELK, BRMS1, FOXB1, TGFB2, SNAI1, MGMT, PRDX5, PTGIS, PTK2, NOX1, DDX20, STAMBP, ACTN4, INCA1, ROCK1, FIS1, GABRB3, YWHAQ,
FGA, FOXL2, GDF1, NR2E1, PSMB10, PAX8, AGAP2, SFRP4, MRTFA, TGFA, IGF1R, VCP, AKT1S1, SQSTM1, CLEC5A, EIF2AK3, RGCC, PSMB9, FGD2, FOXP1, NUPR1, CDH1, MPV17L, PARL, CASP3,
MOAP1, KDM2B, PLK3, BNIP2, HERPUD1, GABRA5, RARB, SORL1, TOX3, TCP1, NME3, LIMS1, SET, BDKRB2, VHL, ING5, CREB3, MERTK, IGBP1, RAMP2, TRAF3, CSTB, SAV1, PEA15, BIRC8,
HAX1, SIAH1, BMP5, TSPO, SLC25A5, BIRC5, FLT4, TMC8, CHST11, HIP1, BAK1, KLHL20, BMP8B, CTTN, TRIM39, HMGCR, C5AR1, CITED2, ZC3HC1, PML, LYN, VDAC2, CASP9, SARM1, DAB2,
PSMB5, HTRA2, STK40, DDIT3, CLIP3, TMEM161A, LHX4, EEF1E1, CAT, PTEN, STK26, PRAMEF16, DYNLL1, SIX1, FNIP1, ALKBH1, PPARGC1A, JAK2, CCN2, GABRB2, TAX1BP1, PSMA8, SIGLEC1, GLO1, SYVN1,
CIDEA, SLC35F6, IKBKB, APAF1, UBE2B, KIFAP3, IKZF3, MET, UBE2M, ARHGDIA, OBSCN, TIAM1, IGFBP3, KCNIP3, DOCK8, AMBRA1, CD44, CCL2, BIRC3, SPOP, RARG, ESR1, CDKN2A, NEXN, BIK,
MAPK9, SLC9A1, WNK3, FRS2, WT1, HNF1B, CARD8, HEBP2, TRIM2, NGEF, PLAGL2, YWHAH, IGF1, IL12B, FBH1, HIF1A, STAT5A, ACVR1, TRIM35, STXBP1, ARHGAP4, ACAA2, ITGA6, LRP5, TEAD2,
NOC2L, CAPN10, HDAC3, IL10, CARD9, DNAJC3, PCID2, BOK, KRT18, TNFSF15, KDR, CARD11, SPHK1, PRAMEF2, ASIC2, ADA, ROBO1, VAV3, PRAMEF1, UTP11, STX4, YBX3, TFPT, PNMA5, ARHGEF7,
INS, ING2, DNM1L, S100A8, CDC34, SKI, MAPK8IP1, ID3, LPAR1, AAMDC, CCK, HIPK2, ZMYND11, IER3, GPAM, USP17L2, HTT, RNF7, RACK1, CSNK2A1, NOG, CASP7, CASP8, CLN8, ARHGEF18,
SRGAP2, NEURL1, PSMC6, HMGA2, TRAF6, SERPINB13, BEX3, SFPQ, TRIM32, BAX, KITLG, PRAMEF6, MSTN, JUNB, STK17B, CCL19, APBB2, NES, PRAMEF22, CASP14, TRAP1, CAST, MYC, NFKBIA, GDF6,
SIAH2, DIABLO, ANP32B, B4GALT1, MECOM, ARL6IP5, CCN3, FRZB, MAP2K7, GDF5, TRAF4, UNG, SLC25A27, INSL6, EDNRB, PLEKHG5, ADAMTS20, ING3, TNFSF14, PDIA2, CLN3, SMAD4, KNG1, CFL1, INHBB,
NOX4, RASGRF2, GRIK2, NTRK1, MECP2, ABR, IL6, ECT2, LTBR, FGF8, WNT9A, PDILT, BCL6, PSME3, ZC3H8, TNFRSF12A, REL, GRID2, PMAIP1, MAP3K9, MCF2L, MTCH1, ADCYAP1R1, NPC1, LCK,
AGTR2, ANO6, RRAGA, HSPB1, ALOX12, GATA6, NME1, MAEA, FGD3, PDCD6, VDR, ATG7, PF4, CRH, BMF, MTDH, HP, OSM, ARHGEF16, AURKB, CHMP4A, TXNIP, S100A9, ARF4, MAP2K5,
SUDS3, CIDEC, PRKCG, RILPL1, CCL3, PSENEN, HRAS, G2E3, PDCD7, ELAPOR1, PRAME, MED1, BTG1, ZNF385A, TRIO, ACVR1C, NCKAP1L, CARD6, MAPK8, IVNS1ABP, FOXO3, HDAC1, ACTC1, PSMD12, NME5,
NF1, SRA1, ILK, MIEN1, PSMD9, CD27, DLX1, DAPK3, CCNG1, PINK1, VAV1, TNFRSF25, SERINC3, SRSF6, S100B, PROC, CYCS, CPEB4, GRIN1, LCMT1, ADCYAP1, TNFRSF10D, CNTF, WWOX, GAL,
AXL, SAP30BP, CTLA4, UNC5C, COL2A1, NOL3, FASLG, EGLN3, RAPSN, CEBPB, MYO18A, TMEM109, CDKN1B, TFAP4, NONO, PHB1, BTC, PLCG2, NODAL, GNRH1, PSMF1, TRAF5, NTF3, CX3CR1, SHQ1,
MYD88, COA8, VPS4B, SNCA, AATF, PSMB8, HMGB2, HYAL2, ICAM1, IER3IP1, PAX4, YWHAE, KATNB1, TMBIM1, TAF9B, ABL2, TNFSF18, ITSN1, GSK3A, LTF, LHX3, LTK, IL31RA, STIL, PDCD2,
EEF1A2, ZFAND6, NCSTN, YWHAB, RRAS2, SOX11, AQP1, IL12A, IFNB1, JMY, NDUFA13, CREB3L1, ATOH1, MDK, GADD45A, INSL3, SERPINF1, DCC, PYCARD, MYBBP1A, DEPTOR, BMP10, SOX10, PIDD1, CTSC,
NFKBID, BAG5, IL4, PPP2R1B, UCN, NKX3-2, TBX1, MAPK7, EPHA7, ABL1, BAG4, PIP, IRF5, PRKCQ, SCRIB, RORC, AIF1, SFRP1, ARHGEF17, ARHGEF12, PAK3, IL11, TGFB1, TNF, SEPTIN4,
CASP5, PROK2, PSMD5, IFI6, NR3C1, NAA16, GCLM, PPP3CC, RRN3, VIP, UACA, IRF7, PLAUR, FAIM, NR4A3, MNAT1, EGR2, BNIP1, MAP2K4, PPM1F, CSF3, TP53INP1, AXIN2, EGR3, EGR4,
PRKRA, CAPN3, PRAMEF17, P2RX7, RPS6KA2, BAG6, FFAR4, MUSK, FGF10, GPLD1, DICER1, HGF, MSH2, CDKN1A, G6PD, CD74, FBXO10, CASP8AP2, PTGFR, ADRB1, LGMN, BCL2L14, ANXA5, XBP1, KIF14,
TRAF2, PSMB3, ACTN3, PPIF, GSDME, HMOX1, TGFB3, LRP6, OSR1, SCG2, DEDD2, DAPK1, HSPA9, WFS1, NGF, FNDC1, HSP90AB1, CD3E, DAB2IP, LGALS1, AVP, BMP7, SRC, MLLT11, PNMA3,
PCSK9, MNDA, CBX4, TGM2, NAE1, DCUN1D3, SOCS3, TGFBR1, BCL2L2, SDF2L1, NLRP2, MUC1, APH1A, MMP3, SEMA5A, CARD18, ARHGEF11, MPO, PSMB2, TIAM2, IL1RN, XDH, TRPS1, PYCR1, APC,
PDX1, ENDOG, CASP1, OGG1, DHODH, ADM, GRIN2A, XRCC2, HCK, F3, PSMD10, EI24, SFN, ITGA5, SKP2, GDF10, CDK1, EPO, NANOS3, HOXA5, PRKCZ, IHH, FGF4, PRDX2, TXN,
RPS3, PPARA, SKIL, MDM2, NFATC4, ACKR3, ERCC5, NRP1, MAP2K6, SMAD1, PDCD5, DNAJC5, HIGD1A, MUL1, FOSL1, RARA, PACRG, PSMC5, HMGN5, IFT57, PSMG2, OSGIN1, ITGA1, G0S2, PNMA1,
PSMD13, GDF3, ZNF268, ZFPM2, LMNA, GPR75, SELENOS, PSMD14, SOX8, PKHD1, MAP3K7, IFIH1, ALDH1A2, GATA3, WNT4, POU3F3, SPRY2, IL1A, FOXC1, PPARD, GSTP1, TWIST1, KCNMA1, MCL1, NTRK2,
RPS6KA1, FHL2, LILRB1, TPT1, ERCC3, LRP1, SLC40A1, WNT7A, MAEL, STK3, SCX, DDIT4, NFE2L2, YWHAZ, NGFR, DAD1, SCRT2, HEY2, PPP2R1A, PRDX3, NLRP12, INHBA, PIK3R1, CFLAR, NCK1,
IL1B, GRK1, MAP4K4, SETX, PLAC8, PSMC1, CBL, PLEKHG2, BEX2, FGFR1, NDNF, LIG4, PSMB4, ERBB3, NQO1, BRAF, DYNAP, GSK3B, OXR1, ASCL1, CD40LG, FGF2, TRIM13, AIFM2, PIM3,
LGALS16, SH3RF1, FOXO1, PSEN2, VIL1, NAA15, HSPD1, MEIS3, SIGMAR1, HSPA5, ELL3, APH1B, TBX3, ACTN1, IL20RA, PHIP, IL6ST, CARD14, CARD17P, ARAF, RAD9A, PTPA, COMP, PSMD8, KANK2,
TFAP2D, POR, GZMA, NMT1, ATG5, SFRP2, SIX4, PALB2, IL2, DELE1, MAGED1, NOS1AP, NAT8B, HOXA13, PSEN1, ALK, NKX3-1, ADIPOQ, ATP5IF1, CYSLTR2, TLE1, VEGFA, SOS1, BMP8A, IDO1,
PIK3CG, UNC5B, PSMA7, PSMB11, BRCA1, TIMP1, GRINA, JUND, MARK4, ATAD3A, RIPK1, BNIP3L, PSMD3, GPX1, AURKA, PDPK1, BIRC6, MADD, PDGFRB, TFDP1, TOP2A, TNFRSF18, SPHK2, TSC22D3, RPS27A,
BMPR1B, DNAJA3, AGRN, BDNF, CCN6, TRAF7, WNT10B, ANXA1, MSX1, CD59, TLR3, COL18A1, SNAI2, PAWR, HIPK3, DDX3X, PRELID1, SOD1, SRPX, SLC46A2, MCF2, CNTFR, SOX2, NKX2-6, NFKB1,
CTH, DPEP1, AIFM1, APOH, P4HB, ITCH, STAT3, PSMA6, MAD2L1, MT3, UCP2, NHERF1, BIRC7, LGALS3, EDNRA, HDAC6, BMP3, TNFRSF10B, JAK3, RUNX3, TXNDC5, HSH2D, STK4, SRPK2, CDC42,
NOTCH2, IRAK1, THBS1, PA2G4, SPDEF, ISL1, RASA1, MFF, TP53, LEFTY2, NLRP1, SMAD3, KLF11, TERT, YWHAG, ZSWIM2, SOCS2, CRADD, NOA1, ITGB1, KDM1A, BIN1, BMP15, LEFTY1, NOD1,
SERPINE1, PRKN, HBB, FGFR3, TCF7L2, MAP3K11, PAFAH2, WNT5A, ZMAT3, HDAC2, TMEM102, KALRN, FKBP8, BCL2L13, RPS6KA3, PRMT2, ANGPTL4, NCOA1, RBM5, PLK2, ALDH1A3, NRBP2, GFRAL, RTN4, YAP1,
SP100, CFDP1, RAG1, ATM, BTK, PIK3CA, GPI, CARD10, CACYBP, RFFL, AVEN, NOS3, PPARG, NEFL, AIPL1, ITGAV, TMF1, CLCF1, CIAPIN1, FCMR, INHBC, CARD16, GOLPH3, DNM2, HRG,
SLC25A4, RBCK1, CHD8, PRKDC, F2R, TPD52L1, ANGPT4, GDF7, NOTCH1, UBB, URI1, HTR2B

Link: http://amigo.geneontology.org/amigo/term/GO:0010941
